GO term: riboflavin synthase activity
Species: Escherichia coli K-12
Database: Gene Ontology annotations
Description: Catalysis of the reaction: 2 6,7-dimethyl-8-(1-D-ribityl)lumazine + H+ = 5-amino-6-(D-ribitylamino)uracil + riboflavin.
Identifier: GO:0004746
Synonyms: vitamin B2 synthase activity
Parent terms: is a transferase activity, transferring alkyl or aryl (other than methyl) groups
Aspect: molecular function
Evidence codes: IBA biological aspect of ancestor; IDA direct assay; IEA electronic annotation

Genes annotated directly (1):
- ribC (riboflavin synthase): enables, IDA PMID:9022701; IEA; IBA
